TCF24 (transcription factor 24)
Homo sapiens, ChEA3 tissue library, retina

Content: genes co-expressed with the factor in samples of this tissue

Co-expressed genes (300):
AC068135.1, UROC1, ZDHHC22, TRIM51CP, AC005229.5, RP11-351E7.2, CTD-2007F2.1, ZNG1A, KLRG2, AMN, RP11-119H12.4, SHISAL2B, KCNF1, FOXD4, H1-6, CTD-2108O9.4, RP11-50D9.4, RP4-668E10.3, C3orf80, FAM163B, RP11-556G22.1, NEUROG1, FMO8P, DHFRP2, RP11-432I13.6,
RP4-668E10.2, PRAMEF9, RP11-577H5.1, RP11-641C17.4, RP11-819M15.1, SMC6, RP11-119H12.5, RP11-32P22.1, GTF3AP5, CNN2P10, ASCL5, FSCN1P1, CCNL2P1, GPR151, ROBO2P1, MTCO3P15, NIPA2P1, KNOP1P4, PRAMEF26, RP11-423F24.3, RIOX2, RP11-602M11.4, ACTL8, GABRA5, RP11-310A13.2,
DUSP2, RP11-327P2.7, CR392000.1, PPAT, RP11-261B23.1, FAM163A, SSU72L6, CTD-2560C21.1, MROH9, RP11-49G2.4, FMO10P, RP11-293G6__B.8, CDK8, C7orf33, RP3-366N23.4, RP13-225O21.5, RPL7P39, RP11-810D13.1, RP4-735N21.1, LHX3, RPL7L1P2, TPMTP2, RP11-173E2.1, U91328.2, RPL30P7,
RP11-270L13.1, RP11-18B3.2, NPFF, NR5A1, AURKAP1, DDN, RP13-395E19.4, RAB39A, DOC2GP, OR13A1, BEND4, CTD-2266L18.1, RP1-66H9.1, CBLIF, FAAHP1, PLPPR5, RP11-393M18.5, AC006499.4, MTND1P36, LIN28B, SUMO2P19, LRCH1, RP11-499P1.1, NDUFAF4P4, IL2,
RSL24D1P1, RP1-62D2.4, SP9, RP11-746P2.6, CTD-2651C21.3, PPIHP1, SLC66A2P1, RP11-708L7.9, NMD3P1, RP11-641C17.3, RP11-269M20.2, RPS3AP17, RP11-10A2.1, DUX4L1, DUX4L2, DUX4L3, DUX4L5, DUX4L6, RP11-592H6.3, DEFB133, NUPR2, RP11-39E3.4, CTD-2285G11.1, SUMO2P14, CIMIP2C,
RP11-390G14.1, TRIM60P17, EIF4A1P11, EIF1P1, RP11-224O19.4, OR2W6P, RP11-415H23.4, TRIAP1P1, MCC, AP000648.6, RP11-365D9.1, RP11-39E3.5, AC090625.1, RP11-165N19.2, DPRXP2, AC243790.1, RP11-535M15.2, GS1-111G14.1, RP11-406H23.5, AL162151.3, CTC-422A18.2, NUDT19P5, PGAM1P10, RP11-436M15.1, RCC2P6,
PSMA3P1, EDDM3CP, RP11-746P2.3, RP11-479I16.2, RP11-706C16.13, RP3-481F12.1, KRT18P7, EGR4, ARAFP3, MTCO1P15, DUTP1, RP11-651K21.1, RP11-313C15.2, RP11-71H17.1, RP11-429P7.1, H4C10P, RP11-478C6.2, ARL2BPP4, RP11-432M8.8, RP11-613M10.8, RP11-449H3.2, RP11-324E6.4, HNRNPLP2, FRG1KP, DOCK8-AS1,
CRISP2, RAPGEF5, RP11-637O19.3, MRPS18AP1, AC073415.2, SLC6A18, GS1-124K5.8, AC080002.1, MTATP6P15, RP11-261B23.2, MARK2P15, FKBP1AP3, AC055733.1, HMGB1P46, RP11-5A11.2, RIPPLY2, SMCO3, CYCSP29, RP11-895M11.2, LYPD2, GEN1, MYCN, MTATP6P30, RP11-445P19.2, RP11-214O14.1,
KARS1P2, GEMIN5, ADH5P3, COQ10BP2, VENTXP3, RP11-735A19.2, FDPSP1, ETV3L, RP11-956A19.1, KCNK5, RAP1BP2, CALHM6, TGIF2P1, RP11-293A21.2, GPRIN3, ZC3H11B, CRYZP2, RP11-534P19.1, CICP5, INHBB, FMO11P, RP11-493G17.4, HTR6, RPL12P25, RP11-422P24.9,
OSTCP8, RPSAP35, FAM217A, AC005741.2, AC006499.1, RPL4P2, DDX1, RP11-367O10.1, RP11-1217F2.22, AC007256.5, AC090945.1, STRCP1, RP11-484M3.5, CYP27B1, RP11-430C7.2, RP11-369K16.1, RP1-13D10.3, RP11-107P7.1, RP11-63K6.1, RP11-27I1.4, RPL5P8, MTND5P40, DUTP6, RP11-541H12.1, OR13Z3P,
RP11-586E1.1, SNRPBP1, PUS7, RP11-345I18.4, ZDHHC23, RP11-432I13.5, OR2B2, RP11-262H14.5, CTD-2526L21.3, DNAAF2, AC124312.1, LRRC26, CTD-2270N23.1, RP11-529H22.1, RP11-384B12.2, DEUP1, RP11-508N12.3, HAUS1P3, RP11-33E24.3, FOXD4L1, CCDC88C, RP11-1H8.1, PCDHA1, CTD-2302E22.5, BRD7P4,
FOXG1, TBC1D23, DOCK8, RP11-134G8.2, CTC-422A18.1, SSXP10, LDHAL6FP, RP11-296O14.2, SPRTN, RP4-595K12.1, RP11-371E8.4, ANKRD20A10P, RP11-480G3.1, TEX15, VRK1, RP11-334A14.2, ENPP7P4, RP11-342F17.1, NBAS, RPS7P7, RPL23AP67, RP11-456J20.1, AL135791.1, HMGN1P9, GEMIN2
